MKK3/MAP2K3
Homo sapiens, PTMsigDB

Category: kinase substrate sites curated by PhosphoSitePlus

Substrates and sites (3):
- MAP2K3 (mitogen-activated protein kinase kinase 3): S218; T222
- MAPK13 (mitogen-activated protein kinase 13): T180; Y182
- MAPK14 (mitogen-activated protein kinase 14): T180; Y182
